Gene set: GOBP_RESPONSE_TO_TEMPERATURE_STIMULUS
Species: Homo sapiens
Database: MSigDB 2026.2.Hs, GO biological process
Description: response to temperature stimulus
Exact source: GO:0009266

Members (138):
ACOT11, ADORA1, AKT1, ALDH18A1, ANO1, ANO3, APPL2, ATM, ATR, ATXN3, BAG3, CARTPT, CHORDC1, CHRNA7, CIDEA, CIRBP, CLPB, CREBBP, CRNN, CRYAA, CRYAB, CXCL10, CXCL12, DAXX, DHX36,
DNAJA1, DNAJA2, DNAJA3, DNAJA4, DNAJB1, DNAJB4, DNAJB6, DNAJC2, DNAJC3, DNAJC7, EEF1D, EIF2AK3, EIF2AK4, EIF2B1, EIF2B2, EIF2B3, EIF2B4, EIF2B5, EIF2S1, EP300, EPHB1, ERO1A, FGF1, FGF16, FOXO1,
GCLC, GLRX2, GMPR, GRIK2, GSK3B, HDAC6, HIKESHI, HMGCS2, HMOX1, HSBP1, HSBP1L1, HSF1, HSP90AA1, HSP90AA2P, HSP90AB1, HSP90AB2P, HSP90AB3P, HSP90AB4P, HSPA1A, HSPA1B, HSPA2, HSPA6, HSPB1, HSPB2, HSPB6,
HSPD1, HTR2A, HTRA2, IER5, IGF1, IL1A, IRAK1, JUND, KCNK4, LRP11, LYN, MAP2K7, MAPKAPK2, MAPT, METRNL, MICA, MICB, MMP24, MTOR, NFKBIA, NMI, NOS1, NOS3, NTRK1, NTSR1,
NUP160, PDCD6, PRDM12, PRKAA1, PRKACA, PSIP1, RBBP7, RNF34, SAXO1, SCN10A, SCN11A, SCN9A, SCRN3, SIRT1, SLC25A27, SLC9A1, SLU7, SOD1, STUB1, SUMO1, TAC1, TAC4, TCIM, THBS1, TOP1,
TPR, TRPA1, TRPM2, TRPM8, TRPV1, TRPV2, TRPV4, UCP1, UCP2, UCP3, VCP, YWHAE, ZNF516
